Gene set: MP_OLIGODACTYLY
Species: Mus musculus
Database: MSigDB 2026.2.Mm, Mammalian Phenotype Ontology
Description: congenital condition in which some digits or parts of digits are missing
Exact source: MP:0000565

Members (39):
- Afm (afamin)
- Baiap2 (brain-specific angiogenesis inhibitor 1-associated protein 2)
- Col1a1 (collagen, type I, alpha 1)
- Crebbp (CREB binding protein)
- Cyp26b1 (cytochrome P450, family 26, subfamily b, polypeptide 1)
- Fbxw4 (F-box and WD-40 domain protein 4)
- Fgfr1 (fibroblast growth factor receptor 1)
- Fmn1 (formin 1)
- Frem2 (Fras1 related extracellular matrix protein 2)
- Gas1 (growth arrest specific 1)
- Grem1 (gremlin 1, DAN family BMP antagonist)
- Hhat (hedgehog acyltransferase)
- Hoxa13 (homeobox A13)
- Hoxd12 (homeobox D12)
- Ift140 (intraflagellar transport 140)
- Lmbr1 (limb region 1)
- Lrp4 (low density lipoprotein receptor-related protein 4)
- Lrp6 (low density lipoprotein receptor-related protein 6)
- Morc2a (microrchidia 2A)
- Nabp2 (nucleic acid binding protein 2)
- Ncoa6 (nuclear receptor coactivator 6)
- Nubp1 (nucleotide binding protein 1)
- Nubp2 (nucleotide binding protein 2)
- Pitx1 (paired-like homeodomain transcription factor 1)
- Porcn (porcupine O-acyltransferase)
- Prdm1 (PR domain containing 1, with ZNF domain)
- Psph (phosphoserine phosphatase)
- Rfng (RFNG O-fucosylpeptide 3-beta-N-acetylglucosaminyltransferase)
- Rpl10a (ribosomal protein L10A)
- Rpl38 (ribosomal protein L38)
- Rspo2 (R-spondin 2)
- Sall1 (spalt like transcription factor 1)
- Shh (sonic hedgehog signaling molecule)
- Sp6 (trans-acting transcription factor 6)
- Tbx3 (T-box 3)
- Tcf7l1 (transcription factor 7 like 1 (T cell specific, HMG box))
- Usp12 (ubiquitin specific peptidase 12)
- Wnt7a (WNT family member 7A)
- Zbtb16 (zinc finger and BTB domain containing 16)
